decreased swimming behavior
Xenopus tropicalis, Xenbase phenotype annotations

A decreased occurrence of swimming behavior.

Identifier: XPO:0141273

Genes whose perturbation gives this phenotype (1):
- acbd6 (acyl-CoA binding domain containing 6): CRISPR PMID:37951597
